Organism: Homo sapiens
Source: Harmonizome dataset DISEASES Experimental Gene-Disease Association Evidence Scores
Set type: disease
Association: gene-disease associations by integrating evidence from experimental studies
Measurement: genetic association by data aggregation from genome-wide association and other genetic association studies

Genes (247):
HTRA1, CFH, SKIC2, LOXL1, CDH8, DHX15, SAMD5, CFB, KNG1, APOC1, LRRK1, TCF4, CADM2, KLF5, DAB2, MIPEP, ASPA, DIPK2A, ANXA6, KIAA0825, ZNF285, CDKN2B, MTAP, NAV3, FOXO1,
TPT1, BICC1, MTOR, COL8A1, FAM241A, TNFRSF10A, IBTK, LAMA2, ZNF536, CARD10, RDH5, LPAR1, PLEKHA7, FNDC3B, COL5A1, LINC02692, CYP26A1, CAV1, IER3, SLC16A8, DENND1A, NOTCH4, LIPC, TGFBR1, TJP1,
COL8A2, PTPRN2, CHRNG, HS6ST3, ADAMTS6, SHISA6, MCUB, CHRND, SCML4, RAD51B, MYO1D, PBLD, GLT8D2, NELFE, TMEM248, ADCY2, ATOH7, ZMAT4, CFI, SMAD3, ARID5B, COL11A1, ZFPM2, MAP3K19, TNXB,
PLPPR5, ZNF692, PDGFRA, COL4A3, ATF6B, RASGRF1, CHSY1, ARHGAP22, FABP5, SRBD1, VKORC1L1, KCNQ5, ADAMTS9, PTPRR, HABP2, GRIA4, TJP2, CETP, RNF135, VEGFA, PLXDC2, CHEK2, C3, GAS7, KCNMB2,
C14orf39, GK2, DCLK1, FRK, FLI1, B3GLCT, COL10A1, BMP2, REST, RELN, NT5DC1, CACNA1D, PCCA, TMCO1, BCAS3, SFRP4, RORB, NR3C2, PML, RERE, ZWINT, PDE7A, ZBTB18, CNDP2, TXNRD2,
TACC2, RFTN1, SRPK2, VAX2, OR5M3, MYPN, PLA2G12A, SOD2, TGFBR3, LRP1B, ARID3A, MYSM1, SPTBN1, BMP6, USP11, IQGAP2, FSTL5, NCKAP5, CLSTN2, MBP, CA8, MCHR2, STOML1, LPP, SATB2,
PPP1R3B, RBFOX1, CCNL1, PTPRD, VEPH1, RREB1, RESF1, GCOM1, BMP3, NECTIN2, NDST4, PTPRG, UBXN4, TBC1D21, TOMM40, DNAH5, MBL2, AMY1A, DLK1, PTPRK, CHAF1B, BHLHE40, MAML2, TAC1, FOXF1,
PTGES3, SCFD2, SMPDL3B, SCPEP1, RPTOR, EYS, HS3ST5, ERI1, DNAH9, AP1B1, FHIT, INSR, NUDCD1, UST, MSRA, ROS1, GATA4, OSCP1, MFAP3L, CNTN5, SLC8A3, MC4R, PARP8, TSHR, DENND2A,
ELOVL5, SEMA4F, TYR, LMO7, TNFSF4, PPP3CA, CLPB, KLHDC7A, SUCLG2, POU5F1B, MIR29B2CHG, TIPARP, KCNE3, WIPF3, KCNK1, NMRK2, EIF2AK4, POSTN, ATP2B1, CHD4, MAGI1, TNR, ESRRG, MPRIP, PEX14,
CREB5, UCHL3, WDR27, EIF3H, CAPN9, BCL11B, ABCC4, RAB30, SGCZ, CTNND2, CLIC5, THSD7B, ABCA1, NMUR2, RUNX1, GRAMD2B, GLI3, SIX1, MYH9, BNC2, USP53, GABRG3

Gene set: sensory system disease
A nervous system disease which is located in a part of the nervous system responsible for processing sensory information that consists of sensory receptors, neural pathways, and parts of the brain involved in sensory perception. Commonly recognized sensory systems are those for vision, hearing, somatic sensation (touch), taste and olfaction (smell). (Human Disease Ontology, DOID_0050155)
